# skin disease

Organism: Homo sapiens
Source: Harmonizome dataset DISEASES Experimental Gene-Disease Association Evidence Scores
Set type: disease
Association: gene-disease associations by integrating evidence from experimental studies
Measurement: genetic association by data aggregation from genome-wide association and other genetic association studies

An integumentary system disease that is located_in skin. (Human Disease Ontology, DOID_37)

Genes (93):
- UBLCP1 (ubiquitin like domain containing CTD phosphatase 1)
- MICB (MHC class I polypeptide-related sequence B)
- OR10A3 (olfactory receptor family 10 subfamily A member 3)
- GLB1 (galactosidase beta 1)
- BLK (BLK proto-oncogene, Src family tyrosine kinase)
- IL12B (interleukin 12B)
- ANXA6 (annexin A6)
- REV3L (REV3 like, DNA directed polymerase zeta catalytic subunit)
- ZNF365 (zinc finger protein 365)
- CCDC80 (coiled-coil domain containing 80)
- IL18R1 (interleukin 18 receptor 1)
- HLA-C (major histocompatibility complex, class I, C)
- TRAF3IP2 (TRAF3 interacting protein 2)
- KCNH7 (potassium voltage-gated channel subfamily H member 7)
- OVOL1 (ovo like transcriptional repressor 1)
- PRR23A (proline rich 23A)
- NEDD4 (NEDD4 E3 ubiquitin protein ligase)
- ITPKC (inositol-trisphosphate 3-kinase C)
- FLG (filaggrin)
- PSMA6 (proteasome 20S subunit alpha 6)
- CAST (calpastatin)
- ERAP1 (endoplasmic reticulum aminopeptidase 1)
- NOS2 (nitric oxide synthase 2)
- TYK2 (tyrosine kinase 2)
- HLA-DOB (major histocompatibility complex, class II, DO beta)
- FCGR2A (Fc gamma receptor IIa)
- LCE3C (late cornified envelope 3C)
- MIA (MIA SH3 domain containing)
- EMSY (EMSY transcriptional repressor, BRCA2 interacting)
- FBXL19 (F-box and leucine rich repeat protein 19)
- HLA-B (major histocompatibility complex, class I, B)
- STAT2 (signal transducer and activator of transcription 2)
- MICA (MHC class I polypeptide-related sequence A)
- ACTL9 (actin like 9)
- LCE3A (late cornified envelope 3A)
- SPATA2 (spermatogenesis associated 2)
- PUS10 (pseudouridine synthase 10)
- POU5F1 (POU class 5 homeobox 1)
- PRORP (protein only RNase P catalytic subunit)
- CYP24A1 (cytochrome P450 family 24 subfamily A member 1)
- DDX39B (DExD-box helicase 39B)
- IL23R (interleukin 23 receptor)
- CENPU (centromere protein U)
- KIF3A (kinesin family member 3A)
- CD40 (CD40 molecule)
- IFNLR1 (interferon lambda receptor 1)
- HLA-A (major histocompatibility complex, class I, A)
- FAM27E5 (family with sequence similarity E5)
- ADO (2-aminoethanethiol dioxygenase)
- REL (REL proto-oncogene, NF-kB subunit)
- BCL2L11 (BCL2 like 11)
- TECRL (trans-2,3-enoyl-CoA reductase like)
- PSORS1C1 (psoriasis susceptibility 1 candidate 1)
- MUC21 (mucin 21, cell surface associated)
- HYAL1 (hyaluronidase 1)
- MED30 (mediator complex subunit 30)
- RNASEH2C (ribonuclease H2 subunit C)
- TNFAIP3 (TNF alpha induced protein 3)
- FHIT (fragile histidine triad diadenosine triphosphatase)
- ADAMTS20 (ADAM metallopeptidase with thrombospondin type 1 motif 20)
- PRKRIP1 (PRKR interacting protein 1)
- RPS26 (ribosomal protein S26)
- DAB1 (DAB adaptor protein 1)
- NAALADL2 (N-acetylated alpha-linked acidic dipeptidase like 2)
- NKX2-6 (NK2 homeobox 6)
- PREX2 (phosphatidylinositol-3,4,5-trisphosphate dependent Rac exchange factor 2)
- COG6 (component of oligomeric golgi complex 6)
- PELI1 (pellino E3 ubiquitin protein ligase 1)
- DACH1 (dachshund family transcription factor 1)
- IL13 (interleukin 13)
- ZFHX3 (zinc finger homeobox 3)
- DYTN (dystrotelin)
- STK32A (serine/threonine kinase 32A)
- RNF114 (ring finger protein 114)
- ADIPOR2 (adiponectin receptor 2)
- LRRC32 (leucine rich repeat containing 32)
- OAF (out at first homolog)
- NELL1 (neural EGFL like 1)
- IRF2BPL (interferon regulatory factor 2 binding protein like)
- PSKH2 (protein serine kinase H2)
- POLR3G (RNA polymerase III subunit G)
- CLEC16A (C-type lectin domain containing 16A)
- BCL11A (BCL11 transcription factor A)
- ZNF521 (zinc finger protein 521)
- TSC1 (TSC complex subunit 1)
- RGS6 (regulator of G protein signaling 6)
- NCF4 (neutrophil cytosolic factor 4)
- PRKAR2B (protein kinase cAMP-dependent type II regulatory subunit beta)
- IGHV2-70 (immunoglobulin heavy variable 2-70)
- BTBD1 (BTB domain containing 1)
- BCL7C (BAF chromatin remodeling complex subunit BCL7C)
- MRPS22 (mitochondrial ribosomal protein S22)
- PPM1L (protein phosphatase, Mg2+/Mn2+ dependent 1L)
